Gene set: nsp1
Species: Homo sapiens
Database: Harmonizome dataset GeneRIF Biological Term Annotations
Set type: biological term
Association: gene-biological term associations from literature-supported statements describing functions of genes
Measurement: association by literature curation

Genes (10):
- IRF3 (interferon regulatory factor 3)
- TP53 (tumor protein p53)
- BCAR3 (BCAR3 adaptor protein, NSP family member)
- SH2D3C (SH2 domain containing 3C)
- TRAF2 (TNF receptor associated factor 2)
- BST2 (bone marrow stromal cell antigen 2)
- PIK3R2 (phosphoinositide-3-kinase regulatory subunit 2)
- IFN1@ (interferon, type 1, cluster)
- PIK3R1 (phosphoinositide-3-kinase regulatory subunit 1)
- SH2D3A (SH2 domain containing 3A)
